ABaraaaaa
Caenorhabditis elegans, WormBase anatomy annotations

embryonic cell

Identifier: WBbt:0006135
Parent terms: is a embryonic cell

Genes expressed here (8):
- pes-1 (Forkhead box protein pes-1): WBPaper00001926
- pha-4 (Defective pharyngeal development protein 4): WBPaper00040986; WBPaper00031983
- hlh-2 (Helix-loop-helix protein hlh-2): WBPaper00002826
- elt-6 (Transcription factor elt-6): WBPaper00004833
- egl-18 (Putative transcription factor egl-18): WBPaper00004833
- ref-1 (Regulator of fusion ref-1): WBPaper00027000
- hcp-3 (Histone H3-like centromeric protein hcp-3): uncertain, WBPaper00005281
- nhr-2 (Nuclear hormone receptor family member nhr-2): uncertain, WBPaper00002779

Genes expressed here: WBPaper00040986 (18):
- dsl-1 (Delta-like protein dsl-1)
- isw-1 (Chromatin-remodeling complex ATPase chain isw-1)
- eef-1A.1 (Elongation factor 1-alpha)
- eor-1 (C2H2-type domain-containing protein;Zinc finger protein)
- zip-8 (bZIP transcription factor 8)
- ceh-21 (Homeobox protein ceh-21)
- lsy-27 (Zinc finger protein lsy-27)
- C25D7.10 (TPT domain-containing protein)
- myrf-2 (Myelin regulatory factor homolog 2, N-terminal)
- sup-37 (C2H2-type domain-containing protein)
- lin-26 (Transcription factor lin-26)
- attf-4 (AT hook-containing protein attf-4)
- C50F7.5 (Basic proline-rich protein)
- egl-27 (Egg-laying defective protein 27;GATA-type domain-containing protein)
- die-1 (C2H2-type domain-containing protein)
- dhhc-10 (Palmitoyltransferase)
- R144.3 (C2H2-type domain-containing protein)
- fkh-4 (Forkhead box protein fkh-4)
